Gene list: 15860227-Table1a
Species: Homo sapiens
Database: Harmonizome dataset GeneSigDB Published Gene Signatures
Study: PMID:15860227
Link: http://genesigdb.org/genesigdb/signaturedetail.jsp?signatureId=15860227-Table1a
Set type: PubMedID
Association: gene-PubMedID associations by PubMedID of publication reporting gene signature
Measurement: association by data aggregation

Genes (14):
CD74, TLR2, IL10RA, SERPINA1, TIMP2, PILRA, CITED2, MARCKS, FABP5P11, KRT1, ADAMDEC1, HLA-DRA, CRABP1, CEBPD
